microRNA set: TEFM
Species: Homo sapiens
Database: miEAA, miRTarBase mature

microRNAs (1):
hsa-miR-17-5p
